MMV007808
Homo sapiens, Probes & Drugs

Targets (4):
- ALDH1A1 (aldehyde dehydrogenase 1 family member A1): biochemical pActivity 4.4
- AMPC: biochemical pActivity 5.45
- RORC (RAR related orphan receptor C): biochemical pActivity 4.88
- SMN1 (survival of motor neuron 1, telomeric): biochemical pActivity 4.95
